# Mitochondrial translation elongation

Organism: Homo sapiens
Source: Harmonizome dataset Reactome Pathways 2014
Set type: pathway

The successive addition of amino acid residues to a nascent polypeptide chain during protein biosynthesis in a mitochondrion. (Gene Ontology, GO_0070125)

Genes (84):
MRPL17 MRPL2 CHCHD1 PTCD3 MRPL21 MRPL52 MRPL53 TSFM MRPL1 MRPS7 MRPL18 MRPL49 MRPL51 MRPL54 MRPL4 DAP3 MRPS18C MRPS34 MRPL48 MRPL20 MRPS24 MRPL47 MRPL28 MRPL27 MRPL16
MRPL43 MRPL9 MRPL30 MRPL41 MRPL38 MRPS31 MRPS10 MRPL44 MRPL10 MRPS6 GFM1 GADD45GIP1 MRPS9 MRPL35 MRPS11 MRPS21 MRPL37 MRPS30 MRPL39 MRPS17 MRPS5 MRPL23 MRPS28 MRPL32 MRPS12
MRPL40 TUFM MRPL24 MRPL33 MRPL58 MRPS14 MRPS18A MRPS15 MRPS16 MRPL36 MRPL46 MRPL55 KGD4 MRPS22 MRPL3 MRPL45 MRPL50 MRPL12 MRPS35 MRPL11 MRPL19 MRPL22 MRPS27 MRPL15 MRPS25
MRPS23 MRPL42 MRPS33 MRPL14 MRPL34 AURKAIP1 MRPS18B MRPL13 MRPS26

Link: http://www.reactome.org/PathwayBrowser/#/R-HSA-5389840
